Organism: Homo sapiens
Source: DGIdb

Targets (90):
- ABL1 (ABL proto-oncogene 1, non-receptor tyrosine kinase): DTC
- ACVR1 (activin A receptor type 1): DTC
- ALK (ALK receptor tyrosine kinase): DTC
- AURKB (aurora kinase B): DTC
- AXL (AXL receptor tyrosine kinase): DTC
- BLK (BLK proto-oncogene, Src family tyrosine kinase): DTC
- BRSK1 (BR serine/threonine kinase 1): DTC
- BTK (Bruton tyrosine kinase): DTC
- CAMK2D (calcium/calmodulin dependent protein kinase II delta): DTC
- CAMK2G (calcium/calmodulin dependent protein kinase II gamma): DTC
- CAMKK2 (calcium/calmodulin dependent protein kinase kinase 2): DTC
- CDK7 (cyclin dependent kinase 7): DTC
- CFLAR (CASP8 and FADD like apoptosis regulator): inhibitor; ClearityFoundationClinicalTrial
- CHEK1 (checkpoint kinase 1): DTC
- CHEK2 (checkpoint kinase 2): DTC
- CLK2 (CDC like kinase 2): DTC
- CLK4 (CDC like kinase 4): DTC
- CSF1R (colony stimulating factor 1 receptor): inhibitor; CIViC, ClearityFoundationClinicalTrial, DTC, GuideToPharmacology
- CSNK1D (casein kinase 1 delta): DTC
- EGFR (epidermal growth factor receptor): inhibitor; GuideToPharmacology
- FGF3 (fibroblast growth factor 3): CGI
- FGF4 (fibroblast growth factor 4): CGI
- FGFR1 (fibroblast growth factor receptor 1): inhibitor; ClearityFoundationClinicalTrial, DTC, GuideToPharmacology, JAX-CKB, MyCancerGenome, TALC, TdgClinicalTrial
- FGFR2 (fibroblast growth factor receptor 2): inhibitor; CGI, CIViC, ClearityFoundationClinicalTrial, DoCM, JAX-CKB, MyCancerGenome, TALC, TdgClinicalTrial
- FGFR3 (fibroblast growth factor receptor 3): inhibitor; CIViC, CancerCommons, ChEMBL, ClearityFoundationClinicalTrial, DTC, GuideToPharmacology, JAX-CKB, MyCancerGenome, TALC, TdgClinicalTrial
- FGFR4 (fibroblast growth factor receptor 4): inhibitor; CIViC, ClearityFoundationClinicalTrial
- FLT1 (fms related receptor tyrosine kinase 1): inhibitor; CancerCommons, ChEMBL, ClearityFoundationClinicalTrial, DTC, GuideToPharmacology, TdgClinicalTrial
- FLT3 (fms related receptor tyrosine kinase 3): inhibitor; ChEMBL, DTC, GuideToPharmacology, JAX-CKB
- FLT4 (fms related receptor tyrosine kinase 4): inhibitor; ChEMBL, ClearityFoundationClinicalTrial, DTC, GuideToPharmacology, TdgClinicalTrial
- FYN (FYN proto-oncogene, Src family tyrosine kinase): DTC
- HCK (HCK proto-oncogene, Src family tyrosine kinase): DTC
- IKBKE (inhibitor of nuclear factor kappa B kinase subunit epsilon): DTC
- INSR (insulin receptor): inhibitor; DTC, GuideToPharmacology
- IRAK1 (interleukin 1 receptor associated kinase 1): DTC
- ITK (IL2 inducible T cell kinase): DTC
- JAK2 (Janus kinase 2): DTC
- KDR (kinase insert domain receptor): inhibitor; ChEMBL, ClearityFoundationClinicalTrial, DTC, GuideToPharmacology, TALC, TdgClinicalTrial
- KIT (KIT proto-oncogene, receptor tyrosine kinase): inhibitor; ChEMBL, ClearityFoundationClinicalTrial, DTC, GuideToPharmacology, JAX-CKB
- LCK (LCK proto-oncogene, Src family tyrosine kinase): DTC
- LIMK1 (LIM domain kinase 1): DTC
- LRRK2 (leucine rich repeat kinase 2): DTC
- LYN (LYN proto-oncogene, Src family tyrosine kinase): DTC
- MAP2K1 (mitogen-activated protein kinase kinase 1): DTC
- MAP2K2 (mitogen-activated protein kinase kinase 2): DTC
- MAP3K10 (mitogen-activated protein kinase kinase kinase 10): DTC
- MAP3K20 (mitogen-activated protein kinase kinase kinase 20): DTC
- MAP4K2 (mitogen-activated protein kinase kinase kinase kinase 2): DTC
- MAP4K4 (mitogen-activated protein kinase kinase kinase kinase 4): DTC
- MAP4K5 (mitogen-activated protein kinase kinase kinase kinase 5): DTC
- MAPK10 (mitogen-activated protein kinase 10): DTC
- MAPK8 (mitogen-activated protein kinase 8): DTC
- MARK2 (microtubule affinity regulating kinase 2): DTC
- MARK3 (microtubule affinity regulating kinase 3): DTC
- MARK4 (microtubule affinity regulating kinase 4): DTC
- MELK (maternal embryonic leucine zipper kinase): DTC
- MINK1 (misshapen like kinase 1): DTC
- MST1R (macrophage stimulating 1 receptor): DTC
- NEK2 (NIMA related kinase 2): DTC
- NEK4 (NIMA related kinase 4): DTC
- NTRK1 (neurotrophic receptor tyrosine kinase 1): inhibitor; ClearityFoundationClinicalTrial, DTC
- NTRK2 (neurotrophic receptor tyrosine kinase 2): DTC
- NTRK3 (neurotrophic receptor tyrosine kinase 3): DTC
- PAK4 (p21 (RAC1) activated kinase 4): DTC
- PDGFRA (platelet derived growth factor receptor alpha): inhibitor; ChEMBL, ClearityFoundationClinicalTrial, DTC, GuideToPharmacology
- PDGFRB (platelet derived growth factor receptor beta): inhibitor; ChEMBL, ClearityFoundationClinicalTrial, DTC, GuideToPharmacology, TALC, TdgClinicalTrial
- PDPK1 (3-phosphoinositide dependent protein kinase 1): DTC
- PHKG2 (phosphorylase kinase catalytic subunit gamma 2): DTC
- PIM2 (Pim-2 proto-oncogene, serine/threonine kinase): DTC
- PKN2 (protein kinase N2): DTC
- PLK4 (polo like kinase 4): DTC
- PRKAA1 (protein kinase AMP-activated catalytic subunit alpha 1): DTC
- PRKCD (protein kinase C delta): DTC
- PRKD2 (protein kinase D2): DTC
- PRKD3 (protein kinase D3): DTC
- PRKX (protein kinase cAMP-dependent X-linked catalytic subunit): DTC
- RET (ret proto-oncogene): inhibitor; ClearityFoundationClinicalTrial, DTC, JAX-CKB
- ROCK2 (Rho associated coiled-coil containing protein kinase 2): DTC
- RPS6KA3 (ribosomal protein S6 kinase A3): DTC
- RPS6KA5 (ribosomal protein S6 kinase A5): DTC
- RPS6KB1 (ribosomal protein S6 kinase B1): DTC
- SGK2 (serum/glucocorticoid regulated kinase 2): DTC
- SIK2 (salt inducible kinase 2): DTC
- SLK (STE20 like kinase): DTC
- SRC (SRC proto-oncogene, non-receptor tyrosine kinase): DTC
- SRPK1 (SRSF protein kinase 1): DTC
- STK3 (serine/threonine kinase 3): DTC
- TSSK1B (testis specific serine kinase 1B): DTC
- TYK2 (tyrosine kinase 2): DTC
- TYRO3 (TYRO3 protein tyrosine kinase): DTC
- YES1 (YES proto-oncogene 1, Src family tyrosine kinase): DTC

Compound: DOVITINIB
